Relations of Homo sapiens PCDHGB5 in MSigDB transcription factor motif sets, through Pathway Commons

PCDHGB5 has its expression controlled by STAT1.